# SLC22A7

Organism: Homo sapiens
Source: miEAA, NPInter mature

microRNAs (16):
hsa-miR-1263, hsa-miR-1296-5p, hsa-miR-196a-3p, hsa-miR-202-3p, hsa-miR-298, hsa-miR-29a-3p, hsa-miR-29b-2-5p, hsa-miR-29c-3p, hsa-miR-3146, hsa-miR-3185, hsa-miR-449c-3p, hsa-miR-517-5p, hsa-miR-554, hsa-miR-579-3p, hsa-miR-654-3p, hsa-miR-767-3p
